acyl-CoA (9+3)-desaturase activity
Caenorhabditis elegans, Gene Ontology annotations

Catalysis of the introduction of a cis double bond at position 12 of fatty-acyl-CoAs that contain a cis double bond at position 9. Specific reactions include: (9Z)-hexadecenoyl-CoA + 2 Fe(II)-[cytochrome b5] + 2 H+ + O2 = (9Z,12Z)-hexadecadienoyl-CoA + 2 Fe(III)-[cytochrome b5] + 2 H2O; and (9Z)-hexadecenoyl-CoA + 2 Fe(II)-[cytochrome b5] + O2 + 2 H(+) = (9Z,12Z)-hexadecadienoyl-CoA + 2 Fe(III)-[cytochrome b5] + 2 H2O.

Identifier: GO:0102985
Synonyms: delta12-fatty-acid desaturase activity
Parent terms: is a acyl-CoA desaturase activity
Aspect: molecular function
Evidence codes: IEA electronic annotation

Genes annotated directly (1):
- fat-2 (Delta(12) fatty acid desaturase fat-2;Fatty acid desaturase): enables, IEA
